Organism: Homo sapiens
Source: Gene Ontology annotations
Aspect: molecular function
Evidence codes: IBA biological aspect of ancestor; IDA direct assay; IEA electronic annotation

Genes annotated directly (1):
- CARNS1: enables, IDA PMID:20097752; IBA; IEA

GO term: homocarnosine synthase activity
Catalysis of the reaction: gamma-aminobutyric acid + L-histidine + ATP = H+ + homocarnosine + ADP + hydrogenphosphate.
Identifier: GO:0102102
Parent terms: is a acid-amino acid ligase activity
